GO0007589 body fluid secretion
Homo sapiens, miEAA, miRWalk GO mature

microRNAs (18):
hsa-miR-320a-3p hsa-miR-182-5p hsa-miR-155-5p hsa-miR-375-3p hsa-miR-484 hsa-miR-30a-5p hsa-miR-199a-5p hsa-miR-877-3p hsa-miR-124-3p hsa-miR-151a-5p hsa-miR-451a hsa-miR-744-5p hsa-miR-19b-3p hsa-miR-19a-3p hsa-miR-1229-3p hsa-miR-335-5p hsa-miR-1-3p hsa-miR-18a-5p
